GPR27 (Homo sapiens): relations recorded in curated interaction databases

GPR27 interacts with ANKRD13C (BioGRID) [PMID 33961781]; CHRNA4 (BioGRID) [PMID 33961781]; TMEM259 (BioGRID) [PMID 33961781]; TTYH3 (BioGRID) [PMID 33961781].